Organism: Canis lupus familiaris
Source: Gene Ontology annotations
Aspect: biological process
Evidence codes: IEA electronic annotation

Genes annotated directly (2):
- BMPR2 (bone morphogenetic protein receptor type 2): involved in, IEA
- FOXF1 (forkhead box F1): involved in, IEA

Further genes annotated to more specific terms (6):
- CHRD (chordin)
- ENG (endoglin)
- NOTCH1 (notch receptor 1)
- PROX1 (prospero homeobox 1)
- SEMA3C (semaphorin 3C)
- TBX20 (T-box transcription factor 20)

GO term: venous blood vessel development
The progression of the venous blood vessel over time from its initial formation to the mature structure. Venous blood vessels carry blood back to the heart after the capillary bed.
Identifier: GO:0060841
Parent terms: is a blood vessel development
Child terms with annotated genes: pulmonary myocardium development (1); venous blood vessel morphogenesis (5)
